phosphatidylinositol 3-kinase regulatory subunit binding
Homo sapiens, Harmonizome dataset GO Molecular Function Annotations 2023

Interacting selectively and non-covalently with a regulatory subunit of phosphatidylinositol 3-kinase. The regulatory subunit associates with the catalytic subunit to regulate both its activity and subcellular location. (Gene Ontology, GO_0036312)

Link: http://amigo.geneontology.org/amigo/term/GO:0036312
Set type: molecular function
Association: gene-molecular function associations from curated gene annotations
Measurement: association by literature curation

Genes (7):
DAB2IP, FBXL2, NLRC3, PIK3AP1, PTPN13, SACK1A, SACK1B
